Organism: Sus scrofa
Source: Gene Ontology annotations
Aspect: molecular function
Evidence codes: IEA electronic annotation; ISS sequence or structural similarity

Genes annotated directly (1):
- C3 (complement C3): enables, IEA; ISS

GO term: C5L2 anaphylatoxin chemotactic receptor binding
Binding to a C5L2 anaphylatoxin chemotactic receptor.
Identifier: GO:0031715
Parent terms: is a C5a anaphylatoxin chemotactic receptor binding
